Organism: Homo sapiens
Source: miEAA, GO Annotations indirect mature

microRNAs (7):
hsa-miR-1-3p, hsa-miR-10b-5p, hsa-miR-132-3p, hsa-miR-24-3p, hsa-miR-27a-3p, hsa-miR-29b-3p, hsa-miR-92a-3p

microRNA set: ureteric bud formation (GO:0060676)
